Organism: Rattus norvegicus
Source: SMPDB, Enrichment Map gene sets
Note: members projected from human orthologs

Genes (38):
Akt1 Btk Csf2 Fcer1a Fyn Gab2 Grb2 Hras Il13 Il4 Il5 Inpp5d Kras Lat Lcp2 Lyn Map2k1 Map2k2 Map2k3 Map2k4 Map2k6 Map2k7 Mapk1 Mapk14 Mapk8
Ms4a2 Nras Pdk1 Pik3r1 Pla2g4a Plcg1 Prkca Rac1 Raf1 Sos1 Syk Tnf Vav3

Pathway: Fc Epsilon Receptor I Signaling in Mast Cells
Identifier: SMP0000358
